Gene list: STAT1
Species: Homo sapiens
Database: Enrichr library Transcription Factor PPIs
Set type: proteins that physically interact with the named protein or belong to its complex

Genes (196):
IRF1, BRCA1, POR, GSPT2, IFNAR2, NOMO2, JAK1, PRKCD, FOXO3, HSPA4L, CXCR4, CHEK2, UBE2F, PDGFRB, RACK1, ELL, DOT1L, PRMT1, TP73, JAK3, PIM1, RTF1, FADD, SARS1, TGFBR1,
DUSP3, AKT1, E2F1, KDR, H3C14, TSNAX, RNF11, ELP2, FBXO2, HDAC4, FGFR4, VPS26A, RAC1, SNX1, VCP, ARRB2, SHMT2, IRAK1, PIAS3, HDAC1, MTOR, MAPK8, STAT5B, GFAP, STAT2,
SMARCA2, RB1CC1, TBCD, PTPN11, ERBB2, HADH, SMURF1, TRIM28, TNFRSF1A, MAPK14, CXCL11, IFNAR1, NAA15, NUP153, CAMK2G, HDAC3, PRKCE, MAPK1, PIAS4, EIF2AK2, ISG15, TRADD, NMD3, VPS29, MYC,
RELA, GSK3B, FYN, STAT3, CAND1, ZNF467, EP300, LZTR1, SMARCA4, UBE2I, TNFRSF1B, NMI, RAD23B, IL27RA, FANCC, ACVR1, MAPK3, HSF1, PTPN2, SMURF2, MLLT10, ACTN4, IL7R, GSTK1, FOS,
ATG7, JMJD6, TYK2, SRC, IL2RB, PRMT3, XPO1, CREBBP, SUMO4, PIAS2, KPNA1, NUP214, PHGDH, MBD1, APEH, RXRA, YAP1, MDC1, CIITA, SNX2, PAWR, RPS6KA5, NOMO1, NSF, IL2RG,
UBD, MCM5, CCR5, HIRIP3, SHMT1, CSE1L, MDK, PIAS1, JUN, EIF1AD, MCM3, BPIFB3, SPTBN1, PDGFRA, KARS1, NAA10, IFNGR1, RUFY1, MAVS, SUMO2, ATF3, DCTN1, PTK2, GTF2I, VDR,
IRF9, PLAUR, ATP6V1C1, KPNA6, SMAD4, ATM, KIT, MT-ND4L, FGFR3, SNX6, CSNK2A1, IKBKE, BMX, PPP2CA, PDLIM2, DNAJA3, CAMK2D, LCK, PTP4A3, UBC, CTNNBL1, LMO2, CISH, SPTAN1, TP53BP1,
CCR1, CSF2RB, SYK, TP53, IDE, CTTN, PSMC3, HSP90AB1, SHANK1, STAT5A, ADRA1B, FLT1, NFKBIA, BCL3, IRF2, ING4, PIK3CA, DDB1, EGFR, BTRC, VEGFD
